# alcohol O-acetyltransferase activity

Organism: Saccharomyces cerevisiae S288C
Source: Gene Ontology annotations
Aspect: molecular function
Evidence codes: EXP inferred from experiment; IDA direct assay; IEA electronic annotation

Catalysis of the reaction: acetyl-CoA + an alcohol = CoA + an acetyl ester.

Genes annotated directly (5):
- ATF2 (alcohol O-acetyltransferase): enables, EXP PMID:10103065; IDA PMID:9836419; IEA
- ATF1 (alcohol O-acetyltransferase): enables, EXP PMID:28160314; EXP PMID:7764365; IDA PMID:8085822; IEA
- EEB1 (medium-chain fatty acid ethyl ester synthase/esterase): enables, IDA PMID:16361250; IEA
- EAT1 (putative hydrolase): enables, IEA
- EHT1 (medium-chain fatty acid ethyl ester synthase/esterase): enables, IDA PMID:16361250; IEA

Identifier: GO:0004026
Parent terms: is a O-acetyltransferase activity; is a alcohol O-acyltransferase activity
